Organism: Canis lupus familiaris
Source: Gene Ontology annotations
Aspect: biological process
Evidence codes: IBA biological aspect of ancestor; IEA electronic annotation

Genes annotated directly (1):
- MEIG1 (meiosis/spermiogenesis associated 1): involved in, IBA

Genes annotated directly: involved in, IEA (5):
CCDC181, SPAG17, STK33, LOC119881789, CCDC146

GO term: manchette assembly
The aggregation, arrangement and bonding together of a set of components to form a manchette.
Identifier: GO:1905198
Synonyms: manchette formation
Parent terms: is a cellular component assembly; part of spermatid development
